Transcription factor: hlh-30 (Helix-loop-helix protein 30)
Organism: Caenorhabditis elegans
Source: TF2DNA, genes with a predicted binding site upstream (part 2 of 2)

Predicted targets, continued:
K08E4.7, Y69H2.1, clec-164, ech-2, M01G12.9, ndrr-2, smu-1, fkh-8, srm-1, meg-3, mtpn-1, srh-265, ins-38, unc-58, F31A3.5, gtnt-10, D1037.1, Y87G2A.2, tiar-2, str-230, cec-3, C46C2.7, nlp-14, gst-4, ascc-1,
num-1, gtnt-4, AC8.10, F53C3.3, mes-1, syx-3, ppm-2, F56F11.1, srh-220, F07B7.13, C55A6.4, col-129, srj-23, gpcp-1, nbs-1, his-12, C55C2.3, fbxa-218, msd-3, F49C12.4, B0035.21, B0554.7, F45G2.7, lev-9, C47E12.2,
Y75B8A.31, C53D6.8, dlc-6, alh-8, mps-3, syp-4, strt-7, ZC204.14, F15H10.7, F25B3.4, Y54G2A.52, ZK1240.9, Y6G8.9, F20C5.7, F36D4.1, btb-11, hlh-25, vps-32.2, cpsf-2, mcm-6, F22D6.15, txt-18, spe-9, K12B6.4, edc-4,
srd-40, H23N18.5, T16D1.1, C02B8.7, nop-1, T28A8.6, gba-1, Y53F4B.43, mfap-1, spe-5, H05C05.4, ddb-1, sri-18, Y116A8C.43, W04D2.4, abts-2, lido-14, C18H7.7, Y67A10A.15, T02B11.9, Y43F8C.13, Y116A8C.38, ZK616.2, F46F5.14, tag-321,
nsph-4.1, Y48G1BL.6, ntl-2.2, W09C3.2, scav-5, C05D11.5, C32E12.1, F20D6.5, DH11.2, C54G4.5, Y41E3.19, F46C8.8, prdx-3, dcap-1, F07B7.1, fbxc-34, srv-22, rbm-5, pap-1, srh-212, srt-33, srbc-14, Y46G5A.23, F27B3.7, ZK112.4,
cit-1.2, fmo-4, ZK616.8, T08H10.3, fbxa-48, F39F10.5, irld-30, clc-24, clh-4, srsx-8, T05E12.8, srn-1, atln-1, T06D8.9, ZK849.1, C09F5.1, dlhd-1, sru-23, dnj-7, srh-185, cash-1, Y39A1A.10, C47D12.4, pqn-2, F33H12.1,
R10H10.7, math-45, nekl-2, dos-3, hsp-12.6, gly-8, Y71H2AL.2, rips-1, comt-5, clec-206, C23G10.5, T26H10.2, srt-41, srbc-30, fdr-1, W03F9.11, nspe-7, nra-2, C18A11.4, Y54H5A.2, gtnt-26, enpl-1, T28D6.4, tba-9, hpo-32,
Y104H12D.2, B0244.7, F13B12.7, hlh-4, hxk-1, Y4C6A.1, ZC155.4, W10C8.4, Y38E10A.17, nlp-82, nol-53, srt-37, sulp-1, F36H12.10, scl-13, ttr-58, F28H6.8, eri-12, Y102E9.5, npr-11, irld-57, Y57G7A.5, mrpl-48, C17F3.1, ZC449.4,
srd-39, mob-3, Y7A5A.7, R05D3.9, col-99, cyb-1, F40A3.3, K02F6.1, sws-1, acl-7, lips-9, ndua-2, W06D12.6, evl-18, nhr-44, aqp-8, ttm-2, srt-70, F01G4.6, sqv-4, mig-10, nspd-3, F23B2.10, cdk-11.1, ndus-8,
F22B5.5, F25B5.6, nol-6, C38D4.7, fbxc-9, H12I13.6, clec-58, ptp-1, F13A7.11, his-73, nhr-155, plep-1, T22G5.3, sbt-1, C16D6.3, immp-1, T19A5.3, Y56A3A.6, Y59E9AR.7, Y43C5B.2, T23E1.3, zeel-1, cyp-14A3, F35H12.5, C04A11.5,
paic-1, tyr-2, Y47H9C.8, mgrn-1, F36F2.7, F47B8.4, fbxc-1, nssp-67, nssp-55, F58F9.8, H06I04.6, memi-2, oac-46, acdh-3, T04A11.1, C34C6.10, fipr-7, fshr-1, clec-209, xbx-3, F55E10.1, fbxa-45, ipla-6, C52B11.4, gtnt-11,
nceh-1, pgap-2, F31D4.2, toe-4, D1065.3, F21D5.3, srx-13, ift-43, C36H8.1, nte-1, vps-4, col-144, W07G4.5, T27A10.5, Y39G10AR.16, C17C3.1, Y6G8.14, W01A11.7, Y57A10A.14, F38A1.11, rps-8, ttr-57, irld-39, ins-17, Y105C5B.19,
T04C12.7, irld-9, K04C2.7, C31H5.5, M116.5, C52E2.4, srx-16, str-76, cyk-3, arrd-19, R74.7, nep-1, ctsa-4.2, pole-1, C07A9.9, flp-2, rad-54.B, mtm-9, taf-9, gei-4, ubxn-6, C46E10.9, F07E5.12, srh-244, T11G6.7,
R05H10.7, R08F11.1, nlp-29, F36H9.7, clec-52, C40A11.8, sodh-2, C32F10.8, lec-9, nssp-78, srw-62, F36G3.2, F47B7.5, cror-1, gmd-2, npp-14, Y75B12B.1, rpl-24, blos-1, sptf-1, irld-62, F41G3.20, ZK1053.2, Y4C6B.2, W04G3.12,
srsx-10, Y102A5C.4, col-160, lin-53, W09H1.3, kin-6, E03H4.3, pak-2, R13A5.15, T26A5.2, srw-83, best-6, mpc-1, R193.3, wht-3, col-98, D1081.4, F53H2.3, M05D6.5, F53G2.1, ule-3, C09B9.7, tmem-131, sre-54, srd-49,
cyk-7, F42G4.2, F57B9.1, irld-22, gcy-28, srr-2, Y55F3AM.21, C33A12.19, Y59E9AR.1, nlp-70, scl-8, cki-2, irld-3, Y82E9BL.19, C31H1.5, dpy-9, H32K16.2, oxa-1, Y37H2A.12, dro-1, exp-2, M199.2, F31C3.6, nssp-23, H41C03.1,
R13A5.11, F54C8.6, F08G12.1, eas-1, T16G1.2, F40F12.3, sod-1, C56G3.2, Y32G9A.12, ZK354.8, C25F9.10, gst-40, gcy-5, lin-46, B0281.6, fbxc-28, C33H5.16, rec-1, ZK1010.6, F52E10.3, C14A6.8, T21C12.8, col-36, nmy-2, K06H7.8,
nsph-2, Y49F6A.5, C10G8.2, ZK250.2, vhl-1, C07H6.2, srg-56, atg-13, C50E10.2, K10D11.6, Y6B3B.3, str-67, perm-1, W02H5.2, kin-2, sup-37, Y105E8A.21, F08F1.9, Y116A8A.6, pitr-5, mop-25.3, T05H10.8, srh-47, C14B4.2, ttr-26,
upb-1, hrg-5, K07H8.7, F12E12.3, C04F12.7, srh-125, R193.1, mpst-6, F11E6.11, epg-7, Y48G9A.12, col-85, acr-25, lmtr-5, srd-71, srg-17, nft-1, K08C7.4, dmd-9, Y48G8AL.13, lon-2, sur-2, T12G3.6, nsph-1.1, C08F1.8,
F55H2.8, nssp-49, poml-4, Y62H9A.14, ugt-9, C46C11.3, sel-9, T27E7.3, unc-23, jmjd-3.1, R05F9.9, dgk-3, klp-6, srh-170, T21B4.15, C08F11.7, lact-6, tofu-4, tomm-22, C37A2.8, urm-1, nhr-256, pals-1, C56A3.4, pnpt-1,
spe-12, F35H8.12, mboa-5, T28C6.5, M199.9, tag-120, C55B7.10, C08F11.12, B0416.2, dmsr-4, rpl-5, F15D3.4, C05C10.8, ndrr-1, fbxb-22, F55B12.10, ZK896.1, H18N23.2, ZK524.4, sol-2, srd-45, str-9, ret-1, C27A2.12, spe-58,
nas-2, nhr-124, irld-50, K03H1.11, set-32, vem-1, clec-93, frm-10, spin-1, pycr-1, Y47H9B.2, T04B8.1, math-38, Y82E9BR.5, F55D1.1, srb-6, F13E9.9, mth-2, rfgp-1, vab-9, tmem-231, fbxa-142, clc-7, ssq-1, nse-4,
B0244.5, pcn-1, ZC443.4, let-4, alh-11, cdk-12, cyn-5, grsp-3, C02F5.3, srb-9, Y39B6A.1, meg-4, F14B8.4, C56G2.9, odr-7, algn-11, F41H10.5, fbxa-10, F36A2.10, Y66H1A.5, srj-19, pccb-1, mfsd-11, oxi-1, mxl-3,
K07E8.1, K01A12.3, Y57G7A.11, ssp-31, B0244.9, npr-38, fbxa-156, rml-3, clec-243, alh-3, 21ur-14777, F32A7.8, dhhc-14, srsx-19, R05A10.8, Y47D9A.4, srg-2, dbd-10, smf-1, W05B10.4, best-16, mrpl-16, fipr-13, str-214, ubc-1,
btb-19, F43E2.11, fbxb-72, T22C1.1, C16C8.12, fan-1, str-224, H25P06.5, ptr-11, F14B6.3, C28G1.10, W05F2.8, Y39A3A.2, K01A11.3, Y43F8B.23, C17H12.6, F38A5.6, ZK593.2, F15B9.8, alg-4, srz-38, Y32H12A.9, fbxa-138, ugt-54, rgef-1,
adh-5, Y55F3BR.6, dpyd-1, hil-6, hrpu-1, F54E2.5, F35H10.5, unc-103, acs-1, Y57G11C.23, fbxa-56, T04F3.1, fbxa-118, B0379.7, eva-1, ZK593.9, T07D10.1, F07C6.2, fbxb-77, F21C3.7, srh-7, C15B12.9, gba-2, Y48G10A.6, F36H5.13,
Y5F2A.4, ZC487.1, clec-187, C30F12.5, scl-26, F43H9.4, C44H4.6, tns-1, sulp-4, aka-1, F41C6.2, mcm-3AP, C30E1.8, mat-3, nssp-30, K06B4.15, T15D6.8, K11D2.1, F16B12.7, oig-1, C35A5.6, Y23B4A.1, ptr-14, nssp-77, T06E6.1,
C35E7.10, glb-30, Y94H6A.7, Y47D9A.5, nmur-1, cest-26, rnp-4, srz-103, F54A3.5, C13F10.6, lit-1, T21B6.3, F47B8.18, pnc-1, srz-67, taf-7.1, pqn-48, lgc-57, vdac-1, Y45G12C.11, K06A4.6, hpo-28, akt-2, fln-1, F35A5.5,
M04B2.7, npp-6, F56D6.8, fbxc-19, oac-25, hpo-30, D1054.18, B0513.6, C16C2.4, F54E4.4, shc-3, srh-195, nhr-121, ztf-30, ptp-3, F45D3.3, str-220, C13F10.7, cutl-15, F10E9.1, K10H10.10, tufm-2, srsx-12, T13F3.6, Y54G2A.24,
clec-230, nas-30, zipt-2.1, F31F7.1, C18A3.7, C35E7.11, frk-1, srx-54, F07D3.3, rde-12, F26C11.3, M03C11.9, Y37F4.6, fkb-6, T25B9.12, ubc-12, F45D3.1, nhr-281, C35C5.10, F44E7.7, dhhc-6, F41H8.1, pbo-1, ssp-11, pcf-11,
Y32F6B.1, zip-1, F42A9.8, Y53F4B.39, Y102A11A.1, sax-1, cht-4, srbc-76, eya-1, Y75B12B.3, sri-46, par-4, C53C11.1, nep-5, ugt-20, clec-144, fbxa-22, coa-4, F56C11.5, clec-153, F08G2.4, R13D11.10, F58B4.2, oma-1, F28A10.10,
lipl-3, Y24D9A.7, sss-1, egl-36, bmy-1, B0563.7, W06F12.2, R09H10.7, sel-2, dmsr-5, pde-12, srw-100, Y49F6B.13, F19H6.6, nlp-13, ZK1225.1, srh-19, syp-2, lin-23, srlf-5, alh-5, C49H3.12, Y73B3A.9, R07E3.4, let-526,
Y105E8A.2, T06E4.5, ZK666.15, mib-1, sqrd-1, unc-73, srh-112, gcy-23, Y37F4.5, ztf-15, F11D5.5, nab-1, fbxc-50, F15A4.5, F54D5.17, ugt-51, sri-20, T07D4.5, K10D11.2, C05C9.1, rpn-1, C06B8.2, sor-1, F16B4.3, gst-30,
R03G8.4, nlp-5, mdt-19, chat-1, F08F3.8, C07A4.3, Y36E3A.2, ribo-1, rplp-0, stip-1, T05F1.5, asp-8, F28B1.3, acs-13, Y4C6A.4, nlp-34, K02E10.6, lsy-12, C25F6.8, arx-3, fhod-1, arf-6, tram-1, utp-14, gly-6,
clec-228, Y106G6D.4, srz-15, R05H11.2, C02B10.6, clec-251, etfb-1, sars-2, F55C9.15, ceh-22, crn-2, T05C12.8, F58D5.6, T23B7.2, C26E6.12, C25H3.16, T21C12.4, pdi-3, fkh-7, txt-17, R12E2.15, Y73B6BL.288, F35C11.4, ain-2, gpdh-1,
cogc-4, math-37, srw-47, F29D10.2, Y105C5A.9, fbxb-38, cutl-21, C53A5.9, F31B9.2, sru-40, fbxb-20, F42G4.6, zig-6, F38G1.3, elac-2, Y45F10D.14, srw-94, sra-8, coa-5, K07A1.10, C32E12.4, F25H9.7, Y16B4A.2, his-27, Y51B9A.7,
fer-1, pmt-1, ercc-1, C45G9.11, spe-11, imp-3, cdk-4, abu-13, acs-23, ctdh-1, srz-42, hlh-30, K03D7.9, marb-1, ZK622.1, clec-100, nssp-61, nprl-2, srw-24, srh-39, str-247, wht-7, K01D12.7, wago-4, F15H10.5,
ZC190.6, trpp-9, Y57G11A.5, T05A7.7, R05D7.1, cutl-25, nhr-181, C46C11.4, K08B4.5, C31E10.4, C30F8.3, coq-1, T19D12.6, mstr-2, clec-151, nimk-1, clec-107, hum-4, nas-16, F27D9.7, pot-3, prp-8, F59B10.4, syf-1, ref-2,
AC8.3, natb-1, F46A8.4, ttr-55, clec-50, W04H10.6, egl-8, F57A10.4, H14E04.3, cyk-4, R12C12.4, F02E9.1, eat-5, tmem-184, icmt-1, pqn-59, F35E8.7, ZC373.3, ftr-1, spp-3, inx-8, C24A3.9, T04A8.13, utp-20, eol-1,
ima-1, Y73B6BL.22, Y73B6BL.37, T23B12.6, E02A10.3, C48B4.10, C27A7.9, coh-3, nmt-1, stam-1, lgl-1, T19H12.3, irld-2, R13A1.1, cdgs-1, C02F5.5, T27C10.8, K01D12.9, F21D5.6, K02D10.4, clh-3, C46C2.3, sru-39, nduv-2, C39E9.8,
srd-35, atgp-2, C04F12.12, ttr-21, nfki-1, C55A1.7, lhfp-4, cdc-48.3, msrp-6, nhr-99, akir-1, F39F10.4, mlk-1, clc-32, fbxc-54, tmem-135, try-4, F23C8.1, Y54G11A.4, erl-1, npr-42, ugt-38, ssp-28, clc-10, F59B1.8,
T23G7.2, Y43F8C.11, irg-2, nlp-69, ssb-1, frpr-4, F56A6.5, C24A3.2, nuaf-5, W06G6.20, Y95B8A.6, htas-1, C14A6.6, Y62H9A.10, B0281.1, F33E2.10, K09H9.9, sru-24, dao-3, fut-6, sto-2, par-2, unc-78, R04F11.2, F55A11.11,
C34B4.2, ssp-9, fbxb-97, msp-55, Y46H3C.4, F07E5.4, unc-41, try-7, ptr-16, dnj-20, Y75B7B.2, sea-2, best-23, npp-16, sdf-9, bath-43, T24C12.4, Y54E5B.2, cutl-5, arrd-28, F36A4.2, Y40H7A.10, F25B4.7, F30F8.10, F02E11.7,
C06C6.8, nmur-3, tmbi-4, T02H6.10, M70.3, str-170, hmg-4, W02B12.13, VZK822L.2, eppl-1, ath-1, T24D8.6, hil-7, M03F4.6, 6R55.2, mml-1, set-8, ptb-1, str-94, F45C12.9, haf-1, Y46G5A.38, C31H1.7, clp-6, str-255,
C54H2.4, copa-1, mrpl-19, oac-50, ippk-1, H12D21.9, sri-29, K01G5.10, F28H1.4, F23B2.7, fbxa-182, W10G11.2, K07C11.7, C38C3.6, F48E3.6, ceh-18, csa-1, C01C4.3, T27F7.12, shk-1, C11E4.8, H01G02.4, spe-36, seb-3, C06A6.4,
sprr-2, set-3, try-6, spp-1, srt-3, mltn-13, srd-9, aakg-4, dhs-17, ceh-31, K04C2.2, tpxl-1, T23B5.3, enu-3.2, R144.13, F25B3.2, K09C8.7, col-47, fbxb-91, C03H5.5, cuti-1, T21C9.6, ints-4, haf-8, B0310.2,
K10D11.7, exos-3, gcy-18, F02D10.2, srh-2, twk-5, F48G7.5, pdzd-8, F49H12.7, spe-44, ZK418.10, clh-6, nhr-204, F13H10.9, W05B10.3, ptr-3, msp-33, arl-3, phac-1, srd-72, C17H12.3, acp-1, Y57A10A.2, cyb-3, znf-706,
H01M10.1, fip-4, clec-32, F08F8.10, T26H5.10, tes-1, hir-1, srv-4, dmsr-14, srx-66, lbp-3, E02H4.6, F14B6.4, dpy-20, C16E9.2, fbxb-62, Y13C8A.4, M70.1, nrfl-1, F20B6.1, C18B2.3, flp-25, col-93, T22D1.17, lurp-2,
akap-17A, dylt-1, Y48G1C.12, mus-81, nssp-28, srbc-45, Y119C1B.1, hcp-2, asic-2, smc-3, iars-1, C10G11.1, tomm-20, fos-1, ZK177.2, ints-2, scl-17, nspb-1, W07E11.1, cox-6A, F40G9.15, F17C8.3, fbxb-70, F26D2.15, srv-15,
srw-144, Y40H7A.3, ugt-1, srw-72, R10E8.2, F58F6.5, clec-229, Y38H6C.21, F02C9.1, uev-2, srab-26, AC7.3, F53H4.3, T03F1.12, nhr-6, smcr-8, col-62, psa-3, D1081.3, H14N18.4, nas-37, ZC84.6, F35F10.5, T25E12.16, C27H2.2,
F32B4.5, C05G5.5, fut-8, T01H3.5, ptr-12, sre-13, oac-44, F42H10.6, srz-11, cutl-17, gst-43, crtc-1, nlp-60, epg-9, abu-7, ivd-1, srz-56, R11A8.1, smp-2, sri-12, ZK856.11, nst-1, erfa-3, srh-231, T20F5.6,
clec-105, str-55, slc-17.5, eef-1A.2, nxf-1, F45E1.2, fbxb-6, sru-37, clpr-4, Y76B12C.3, C54D10.4, str-106, irld-8, prp-17, B0273.115, srt-8, pho-10, F27C1.3, msrp-3, cox-10, rsa-2, lin-44, Y17G7B.3, gpa-11, C14C10.1,
F14F7.5, F26A10.2, C03H5.6, W09D10.4, C01B4.8, gsto-2, clec-61, cyp-34A1, vps-34, D2092.4, mig-21, Y24D9A.6, dad-1, nssp-17, T05A8.1, Y38A10A.11, msp-78, K01C8.2, srd-55, mpst-2, fbxb-66, Y48G1BR.1, srxa-8, sdz-35, srv-3,
srpa-72, M163.8, F46F11.8, C04F5.9, K08F9.3, ZK637.15, nspd-5, osg-1, Y71G12B.30, srz-62, F02E9.5, msp-40, F17C11.11, unc-104, Y97E10AR.6, his-40, Y54E5A.5, F47B8.8, F41H10.12, rbm-7, W03C9.6, Y48G1C.11, emc-6, gid-1, Y45F10D.16,
ntl-4, gst-35, slc-5A12, kin-35, F56A4.6, Y94A7B.11, snn-1, F58H1.7, cest-24, Y67D8B.1, ztf-28, F01G12.6, axl-1, K09E3.7, let-355, mrps-24, ugt-50, chin-1, nssp-84, his-15, ntc-1, ldp-1, picc-1, str-87, Y71G12B.27,
srj-38, Y50D7A.8, F18E3.11, akap-1, H09F14.1, pms-2, Y48A6C.6, Y54E5A.8, madf-10, sdha-1, bcat-1, srz-1, ceh-36, C01A2.4, C09B9.2, cest-2.1, Y53G8AM.2, nurf-1, F42A10.5, C15H11.1, acs-16, fbxa-133, cla-1, C27B7.6, parg-1,
brd-1, Y37D8A.4, dhhc-11, nuo-3, srf-5, ZK418.11, F36A2.12, srj-57, C01B10.11, W09C3.7, nhr-157, pals-32, W04E12.4, mrpl-10, era-1, sluh-7, dcaf-13, Y52D5A.1, vars-1, cam-1, spi-1, R11H6.4, sma-1, dct-8, pzf-1,
nape-1, sbsp-1, smg-1, rbg-1, pqn-52, Y57G11C.14, F42A9.7, srd-36, srh-49, T23B12.5, srx-97, lron-7, F27C1.4, F08G12.5, cyp-31A3, arl-8, str-248, col-110, idpp-2, fbxa-101, srv-6, srx-59, F56D5.2, fipr-16, R05G9.3,
tag-325, odr-1, rpl-27A, C48D5.3, taf-2, crn-7, str-1, C06B8.7, unc-3, C10C5.4, nspa-2, cpsf-1, srh-40, M02D8.3, C08E8.5, cyp-32B1, skpo-3, pigq-1, K11C4.1, sri-9, C33F10.11, Y57G11C.1131, F46B3.7, R148.3, F47C12.11,
F26B1.8, ZK899.6, mob-4, Y22D7AL.6, C44C1.1, wht-8, ceh-60, T16G1.18, T11G6.5, lpr-6, decr-1.2, slc-25A51, ddx-23, C05C9.3, ceh-34, M28.9, prp-9, CD4.11, uba-5, yars-1, nlp-76, asah-2, F13D12.3, zig-5, nhr-31,
F56G4.7, ins-1, grl-9, F54H5.2, str-211, nhr-17, F25E2.3, T23B3.6, K04C2.3, M01F1.4, spo-11, M01H9.3, C44C10.5, txdc-9, Y55F3C.4, F07E5.9, fbxb-85, idpb-4, gld-2, Y32G9A.2, gadr-4, immt-1, C29E4.12, srv-8, gbb-1,
D2063.1, F56C3.9, F57B9.8, srh-42, pcm-1, twk-6, scl-5, C50F2.5, kola-2, Y46G5A.34, C06A5.12, F41B4.3, T19D12.3, mrpl-13, tomm-7, F40H3.6, F07G6.9, C24H12.12, tag-342, col-161, Y71F9B.9, C35C5.8, daf-36, F46H6.5, C05C12.1,
C38H2.2, Y41E3.8, prx-1, ztf-13, ocr-2, add-2, gcy-29, F41G3.10, clec-24, F42G8.8, Y26G10.6, Y73F8A.1159, egl-21, srbc-32, phf-34, C11H1.5, Y59H11AR.4, ZC15.1, ZK1055.3, F22D6.8, fbxa-17, chil-26, ZC190.5, Y66A7A.9, fbxc-37,
D1046.4, tbx-37, slc-17.9, C11H1.9, srd-54, fcho-1, F16A11.1, F02H6.4, C49C3.20, elo-4, W01F3.2, npr-36, ins-3, C25G4.7, lip-1, mop-25.1, C06A8.6, srz-19, R04B3.2, Y51F10.4, C50B6.9, cyp-35A3, 21ur-14437, F44D12.2, M6.11,
mec-10, ZK829.1, Y46D2A.1, duo-2, clec-207, srv-34, K08F8.7, fbxa-219, C10G11.10, Y69E1A.3, ugt-49, clpr-3, F53G12.8, sut-2, Y57G11C.40, R12B2.6, fip-2, mecr-1, F49E2.5, cex-2, T06C12.14, C02D5.2, F31E8.5, C54E4.5, Y105C5A.15,
usp-33, vps-25, H12I13.2, F33D11.7, set-33, tbc-6, msrp-1, nlp-33, twk-11, clec-110, Y37E11B.9, mrpl-24, suox-1, nid-1, K06H7.7, R06B10.1, ugt-55, fbxb-104, srt-22, C27F2.6, trp-2, ten-1, myrf-2, T27A8.4, hrg-11.3,
set-28, Y92H12A.2, phat-8, ttr-24, fbxc-24, math-48, F16B3.2, gale-1, K07B1.8, glam-2, F44E7.3, pgph-3, spig-3, npr-14, sorf-1, Y65B4BL.3, F10G2.1, nemp-1, H21P03.10, Y106G6G.1, F54D12.8, 21ur-12337, nssp-63, T12A7.6, C47E12.11,
C10A4.10, F09C11.1, K09D9.9, F22D3.4, F41C3.1, nrde-2, lido-8, taf-7.2, ZC395.5, F46F5.8, K12B6.8, F01G12.1, C33D3.4, T26H5.11, alh-9, srh-127, adt-2, ZK688.12, Y18H1A.15, C05B5.12, F40G9.7, nabp-1, C44C1.6, aaim-1, F57B7.2,
clc-17, bmk-1, F25E5.5, magu-3, fbxa-126, spe-27, mod-5, gmeb-1, ZC477.10, droe-4, fbxb-36, npr-8, pqn-88, lgc-32, ufd-2, T02E1.6, Y47G6A.14, pas-6, F47B8.5, C09E7.7, C18H7.4, C55B7.3, Y39B6A.32, dct-11, F32D1.11,
slo-2, ZK973.8, K10C2.6, M04C9.1, ksr-1, B0205.1, F40G12.5, str-264, T19A6.4, srz-63, Y43F11A.1, T04G9.4, F28A10.5, Y7A5A.13, Y22D7AL.1, C46H11.1, AH10.3, fem-1, gnrr-5, F40G12.2, srh-223, ZK829.7, math-49, pals-16, F34D10.9,
fig-1, prk-1, unc-32, thoc-2, C15C8.7, K08B5.2, srv-16, fipr-22, oac-28, C17E7.9, F19B10.5, K11H3.2, C54F6.3, F11C7.2, nssp-1, obr-4, str-263, dmd-3, F28A10.8, rde-2, plk-3, F27E5.8, fbxa-37, R11G1.2, fbxa-152,
B0294.1, C52E2.3, exl-1, tba-2, C27C7.5, cyp-25A2, parn-1, panl-3, K03H6.5, ZK945.6, M03E7.2, ZK1307.2, let-721, Y57A10C.8, C16B8.4, srf-2, C17F4.2, tag-4, hsp-110, twk-43, K09F6.7, F13A2.9, F28A10.4, acl-13, snr-4,
ttr-48, srbc-66, wago-10, col-180, R10E8.6, bcl-11, F38A1.13, Y59A8B.24, txt-9, Y50E8A.10, srxa-7, F56A4.11, glrx-5, snrp-3, F41D3.6, K03H1.9, F21H7.5, chil-18, msd-2, srg-19, dnj-11, Y106G6H.9, W04A8.6, C26E1.1, F59A1.12,
T10C6.15, Y71F9AL.2, Y48G8AR.2, F53B6.13, fbxc-11, wah-1, Y46C8AL.11, D2005.3, fbxb-82, C15H11.11, irld-31, H05L14.2, srw-79, srw-15, bgnt-1.4, srw-17, K04F10.7, gtnt-46, F02H6.7, smim-14, rnf-113, affl-1, C09G5.7, F33H12.7, W03B1.3,
fah-1, srw-48, npp-2, mrpl-44, tmed-4, pac-1, his-50, C01B4.7, K06A9.2, C13B9.2, mai-2, Y27F2A.11, CD4.8, fbxa-145, Y50C1A.2, dpy-14, col-120, spl-1, frpr-13, C05D11.1, F46F5.16, T22B2.3, F07E5.7, spe-55, mod-1,
Y77E11A.12, somi-1, F09E5.7, ugt-24, rfc-4, hsp-43, mocs-1, mig-22, F54H12.4, ace-2, Y39G10AR.11, F59C12.4, cng-2, F40E12.1, ciao-1, tbb-2, ZK1290.11, R09E10.6, M01F1.9, Y19D2B.2, lips-14, nas-23, R10H10.3, fbxl-2, K08F9.1,
F10G8.2, sftb-2, cct-4, cyp-29A4, pqn-11, ttr-52, her-1, dml-1, tsn-1, sqv-1, unc-2, T28D6.5, dop-5, str-60, slc-25A37, C45E1.5, C04F6.7, F58G1.2, Y37D8A.5, M02F4.3, F28F9.3, Y105C5B.15, F20E11.18, C32D5.14, srx-32,
R102.11, oac-12, ddx-27, clec-260, rde-11, F27D9.3, Y51H4A.5, col-155, R09B5.11, lpr-4, C37A5.11, pxl-1, T05C12.11, C37A5.3, moe-3, F56D5.9, F31F6.1, srh-76, Y54G2A.49, R05D3.3, vab-10, Y17G7B.8, sre-53, Y62F5A.10, hrg-9,
taf-12, emb-4, cutl-24, nssp-48, sup-35, imb-3, gls-1, F45E10.2, T04C9.2, clec-263, Y49E10.18, C40H1.2, B0041.5, C41D11.3, kcnl-1, T05E7.1, sss-2, snx-17, C06C6.7, moc-5, C52E4.7, vmo-1, F10A3.12, nol-9, D1005.4,
srg-44, nhr-166, C54G4.7, amdh-1, fbxa-201, ZC504.1, F57B1.9, nol-16, fbxa-29, Y11D7A.8, pgap-3, C36C5.12, K10G6.5, abf-2, mdt-6, gly-5, vps-15, mrpl-58, ehbp-1, osm-12, Y38F1A.1, B0365.9, npr-27, C15H7.3, K07A1.3,
C04C3.9, mys-4, F27D9.4, C50H2.5, F48B9.3, Y19D10A.6, F25E5.2, ZC317.6, Y61A9LA.10, D1081.5, W04H10.1, H03E18.2, D2021.4, cylc-1, pigv-1, B0001.8, zig-8, ZK354.2, nsph-3.1, Y48A6C.4, E03H4.4, T13G4.1, R09A8.9, math-46, ZK1290.5,
F49F1.12, T20D4.20, ZK1225.5, B0393.8, fbxc-12, F11C7.7, cpi-2, csp-3, ndua-5, cox-19, T09B4.5, Y66D12A.1, F42A6.2, T22C1.5, phat-5, M163.5, ZC116.1, eat-20, C04E7.1, scd-1, col-177, ark-1, ZK1251.3, T14G8.3, sknr-1,
ZK546.7, nmrk-1, W04B5.5, kin-24, F14E5.2, B0524.4, C03C11.1, str-122, srh-194, W10G11.1, C31B8.1, end-3, srd-42, rict-1, F42A10.7, col-97, F49E10.4, chmp-7, ZC376.8, nhr-8, pqn-25, sea-1, gcy-3, C46G7.5, K09E9.1,
T13C5.10, ephx-1, F23C8.8, mam-8, F22H10.1, W08E12.6, spig-18, pat-4, F38B6.3, R09E10.2, ythc-2, qui-1, F07C4.6, R05D3.12, B0513.4, psd-1, F12A10.6, C50F2.4, mtx-1, fbxa-154, F20D6.1, B0205.14, skr-16, C05G5.3, rgs-10,
ida-1, T01D3.3, srr-5, mpst-4, Y53G8AM.6, rcq-5, rps-10, W06G6.11, C03C10.5, mthf-1, srg-55, twk-20, R07D5.2, R12E2.11, exoc-8, irx-1, F35H8.1, unc-98, pek-1, Y41C4A.21, pcbd-1, mex-3, C38C3.7, viro-2, C05C9.2,
F46A8.6, kdp-1, try-8, srx-95, Y116A8C.25, pfk-1.1, glb-18, K03H9.1, T06E6.15, E02C12.6, F58F12.3, atg-16.2, skr-20, ttr-33, F31F7.3, C06A1.7, srt-50, otpl-5, scl-12, scrm-5, str-2, Y67A10A.2, F58H1.6, F07E5.5, F57C2.5,
F10E7.1, Y37E11AL.12, Y17G7B.12, clec-8, K07F5.7, svct-1, dhhc-10, aagr-1, rgs-8.2, F07C3.3, C13B4.1, nhr-173, fbxc-5, C27F2.9, clec-76, sri-53, dpf-1, C18E9.7, F11E6.9, sek-1, K05C4.9, K11H12.4, Y48B6A.5, C52E2.2, nas-38,
T13F3.8, vit-1, dbd-9, nssp-71, C53B7.3, bgnt-1.6, irld-63, tbc-18, psf-2, C03B1.5, hap-1, sgca-1, Y42H9AR.1, cth-1, lgc-21, ZC250.4, mac-1, gop-2, F14F3.4, srbc-67, R02F2.8, pho-7, Y43F8C.3, C25F9.6, gpr-158,
F36D3.8, mboa-7, dod-3, lsm-6, oac-56, C34F11.5, ZK84.2, C17C3.9, mdt-22, C24D10.2, sto-5, F42H11.1, rpl-6, best-12, haf-3, F15G9.5, srh-271, clec-142, bcas-2, C33F10.12, C25G4.8, nlp-64, daf-14, clc-18, trcs-2,
nspe-5, eri-9, mtl-1, oac-30, ztf-8, F10D11.6, Y50D4B.6, pbs-2, Y60C6A.2, F19B10.3, xpb-1, F16B12.5, Y79H2A.12, K04F10.1, K07G6.1, T10G3.1, M162.7, tag-115, gck-2, srh-72, dph-1, atg-5, T19C9.8, fbxb-2, F36H12.5,
kin-21, dhc-4, Y48G9A.9, ral-1, C56E10.3, Y47D7A.15, paqr-1, daf-5, tol-1, pig-1, twf-2, mai-1, rfl-1, cyp-35A1, sel-13, srh-308, F45G2.8, lir-2, ppcd-1, clec-179, mtcu-2, ntp-1, taf-6.2, srh-213, slo-1,
cul-1, nhr-38, Y23H5B.2, F09E5.12, clh-2, eelo-1, C18H7.6, Y71G12A.4, nas-18, F53F4.1, slc-17.2, fbxa-162, nas-8, sto-4, sri-31, ccf-1, hlh-19, str-125, clec-1, F20D6.10, T10B11.4, B0001.2, sdpn-1, gpa-18, let-49,
Y18D10A.23, irld-15, git-1, gei-17, F49D11.3, T19C4.5, srw-8, Y11D7A.3, pah-1, ZK1321.4, btb-2, hsp-70, wnk-1, Y73B6BL.12, nspb-3, tag-196, unc-45, ttbk-8.2, F21C10.3, dod-6, Y66D12A.21, Y43F11A.4, rbf-1, dhs-2, cel-1,
ZK546.5, fbxa-222, sir-2.2, R09E10.13, fum-1, C16C8.9, C17E4.10, mig-32, cmk-1, Y73F4A.3, Y66D12A.3, ZC443.7, kel-20, str-135, Y73F8A.20, pycr-4, hlh-31, ant-1.3, K11H12.3, csn-3, T04A11.2, F59E11.5, K02A2.5, ins-4, srw-22,
erh-1, ttr-12, frpr-18, F10D2.10, frpr-14, lact-5, nhr-285, Y32F6A.5, Y51H7C.12, klp-17, zhit-1, col-65, cgef-1, F53B3.3, Y116A8C.463, cosa-1, F28C1.3, cutl-20, his-71, C55C3.4, C03B1.1, F33D11.2, ZC317.7, srt-53, C33F10.8,
Y42H9AR.2, tax-6, Y43F8B.9, Y71H2AM.25, F38B7.10, srd-1, mrps-17, gst-14, ugt-29, C47D12.5, mekk-3, spon-1, flp-3, F26A1.6, R07G3.8, R07H5.9, gsp-2, suex-2, T22C8.3, srz-74, nhr-182, nssp-29, fbxa-65, glt-6, srt-64,
mrpl-35, ZC317.1, glb-13, sri-2, lgc-31, F47C12.12, par-5, cdc-6, srz-97, C54D1.7, scpl-4, ehn-3, F36G9.7, ampd-1, pigg-1, baz-2, C44B9.3, ugt-13, C18D4.4, F56D6.12, dip-2, Y106G6G.4, hpo-19, Y51A2D.13, sfxn-2,
rei-1, msp-51, aho-3, str-238, F55G7.3, T16G1.7, fbxa-30, aat-8, let-23, F09F9.5, pha-1, str-48, cyp-25A6, Y41D4B.17, ints-5, T28C12.6, Y65B4A.7, spp-30, F53F8.5, arrd-17, ZK930.4, R12E2.14, C35A5.11, srx-80, Y11D7A.7,
C01G10.4, C25A1.15, F18A1.7, ZK287.1, hint-1, F23H12.7, W03D8.7, meg-2, Y50D4C.5, hpo-11, chil-6, Y97E10AR.3, kcnl-4, irld-59, Y17G7B.21, nhr-198, B0379.1, C05E4.12, ant-1.1, sri-38, W03C9.2, scav-1, str-166, srg-33, clc-12,
cutl-3, T28A11.2, rpc-11, C32E8.9, srh-215, sri-39, pudl-1, Y40B10A.5, skp-1, T07H6.4, ZK228.13, ZK1307.3, pitr-2, dhs-18, F22H10.5, C55A1.6, Y106G6E.1, Y71A12B.23, phkb-1, Y17D7C.2, F54H5.3, ZK632.4, dsh-1, ZK84.5, T04A11.4,
mfsd-8.1, twk-13, C04C3.4, str-244, C10E2.2, clip-1, avr-15, Y38C1AA.1, B0041.1, F08D12.7, C09G1.2, spe-47, atg-4.1, ubc-19, T05D4.5, srxa-6, Y59E9AR.2, unc-87, F43G6.16, ZK666.8, T13F2.6, srw-120, C03B1.14, sdn-1, nhr-21,
C01G12.13, glr-10, ttbk-2.1, irld-53, srh-129, nssp-80, gldi-11, ZC204.12, C03G6.17, F28B3.1, F18A12.7, irld-10, ufd-1, T19C3.5, T25E4.2, rbr-2, ced-6, ser-6, W02D9.6, rbx-1, tni-4, drr-1, tag-353, tag-52, col-170,
B0491.6, del-5, F09G8.7, best-18, F26F4.8, ZK1055.5, Y59C2A.3, srh-235, sri-19, F47E1.4, F10G2.7, ensa-1, sta-2, nhr-114, pxmp-4, sqst-3, nhx-9, F58E6.13, clec-212, fbxc-20, E04F6.4, F55A11.6, tbg-1, F58G1.13, inx-7,
ncx-5, R07B1.5, lin-45, Y41C4A.12, npp-15, C32D5.12, D2005.7, sth-1, F17C11.4, T01C3.2, pud-1.2, lst-2, immp-2, dhs-8, ppgn-1, srbc-36, F07F6.2, cnc-11, pgp-3, ubql-1, cysl-3, istr-1, K03B4.6, spp-16, mxl-1,
W03G11.4, D2007.1, enu-3.4, rad-51, htp-3, pph-7, nlp-24, nlp-7, T25B9.5, hif-1, rbd-1, F19F10.8, M01A12.4, T05A12.3, lgc-14, adk-1, igdb-2, inx-11, fbxa-183, F26E4.4, pugs-9, C36F7.5, T27A1.1, F46B3.9, M57.3,
F52C6.14, skpo-1, fbxa-15, str-153, W01H2.2, nhr-179, fbxb-87, D2007.3, C09H5.7, maea-1, T25B6.1, M05B5.1, K08D8.9, B0403.3, ZK1307.8, T28D9.4, C27H6.8, zhit-3, smrd-1, F27B3.8, C54F6.5, F52G3.1, C44C10.6, C02F5.10, ztf-18,
ssp-36, C35E7.9, B0457.2, rrp-8, F35E8.13, gta-1, iglr-1, exoc-7, rip-1, sdz-2, srh-130, F32H5.1, mtcl-1, B0507.2, eif-2D, C08F8.6, C14A6.7, gstk-2, E02H4.7, grd-1, pals-28, K08A2.2, gei-14, enu-3.5, nlt-1,
far-8, icap-1, ccch-3, C44H9.5, Y48G10A.2, T23H2.3, W02B3.3, srx-117, Y55B1AR.3, F16G10.1, nssp-42, hcf-1, nbet-1, Y43F8B.10, str-41, iscu-1, his-44, dod-20, upp-1, Y43F8C.5, smoc-1, gst-38, Y73B3A.8, ttll-11, F36D3.5,
lido-1, srab-2, nlp-18, srx-125, ops-1, rbm-3.2, sra-4, fbxb-105, rad-8, str-148, mom-1, T23G5.2, ent-2, K10G4.10, fbxb-52, ubc-8, C47F8.5, F43G6.17, fbxb-74, ZK688.1, pus-1, Y51H7C.10, sri-10, srw-56, rpi-2,
rpl-28, F52D10.6, str-177, slrp-1, B0410.1, H10E21.5, F59B1.4, pcyt-2.1, col-111, mip-1, B0286.1, gst-42, nhr-261, gpa-9, his-38, pgph-2, F38A1.6, ttr-17, K11H12.9, F01F1.2, D2023.3, ZK354.7, adm-4, C35A11.4, F34D10.4,
K09E4.1, nhr-203, C33F10.1, ptr-6, ugt-25, lys-9, Y71F9AR.2, chaf-2, zak-1, zhp-2, Y66A7A.4, K03H9.3, Y25C1A.13, K11H12.10, moa-2, nas-29, W04E12.3, srj-37, mans-2, T26E3.4, xpo-3, nfya-2, F32B5.1, Y71G12B.23, H32C10.1,
oac-5, W02D7.8, zipt-16, str-61, dod-18, ugt-18, F22E5.13, kcnl-2, pal-1, R11E3.1, K05C4.2, T27E7.4, ttr-51, srh-228, hal-2, C55A1.15, hex-4, dhs-7, F19B10.4, nuo-1, M02B7.7, dnj-25, srg-22, Y54G2A.15, mak-2,
gcn-2, ttr-54, C11G10.2, K09E3.2, irld-24, F14H3.12, nlp-45, lab-2, Y45F10C.4, C30E1.2, F26A3.5, set-10, T10H10.2, C33E10.10, C02B8.12, C42D4.13, D1079.1, Y53F4B.23, shw-1, oops-1, C38C3.8, nssp-3, C55C3.6, F14F8.9, dhs-9,
C16C4.1, K08D8.6, pqn-65, cpb-2, sri-7, C23H4.6, msp-19, Y49F6C.7, K08C9.5, elf-1, F36D4.7, srx-135, clik-3, Y105E8A.27, str-253, osm-11, H20J04.6, F09B12.3, T05B9.2, sft-4, C53D6.10, C54D10.9, sec-23, nhr-90, clec-9,
pgap-1, fbxa-139, dnj-28, dyb-1, F07F6.7, F52E10.4, dct-14, srw-101, K02F6.3, T14A8.2, F22B7.9, fli-1, F55B11.3, mab-21, twk-34, C31H1.1, C25H3.15, cutl-22, srx-43, pph-4.1, R08C7.8, ZC190.9, daf-8, cnc-3, F22D6.9,
ifa-3, F47B10.3, C06A1.6, scav-6, F28E10.4, Y69H2.7, kel-3, Y53G8B.3, nhr-246, srt-34, act-5, Y41C4A.7, ugt-64, C27A7.5, gab-1, spp-8, nlp-51, rab-33, cyl-1, C46A5.1, R11G10.3, F18E3.13, epg-5, srsx-17, E03H12.5,
gex-4, M199.134, F26D2.10, gpx-1, ZK1098.6, C17F3.3, fcmt-1, orai-1, Y54C5A.1, C15B12.8, glb-4, fhip-1, lst-1, F35H10.6, C33B4.4, W05H12.1, T28C6.10, ilys-5, Y54E10A.13, fbxa-200, tsp-13, F33C8.4, F42E11.3, K02H11.9, pif-1,
ZC443.2, C18H7.11, C34B7.1, C27D8.1, ZK1307.4, ZK1320.11, gcy-12, F09A5.3, kxd-1, spp-2, C45B11.2, srh-145, ugt-63, Y59E9AL.5, aex-2, Y87G2A.18, ugt-19, ZK721.3, col-43, C01G10.1, C30F2.2, adbp-2, Y39F10A.3, tsr-2, gsk-3,
mag-1, F08A8.8, lgc-16, fbxa-115, ser-7, glam-1, arrd-13, R08E5.1, fbxb-115, sri-60, F58G11.4, Y7A5A.1, ZK512.8, T10B5.2, ckk-1, Y38A10A.7, C09F12.3, acl-14, C35E7.5, Y53C10A.15, acin-1, gmeb-3, F54C9.7, Y56A3A.16, smg-4,
lips-1, srb-11, ilc-17.1, F47E1.17, fbxb-26, T24B8.7, hsp-17, srxa-10, spe-19, C28G1.2, lbp-9, ipla-2, Y57G11C.8, C34D4.2, chdh-1, M117.1, glr-5, T26E3.6, taf-13, F48F7.5, Y57G11C.36, F25E5.8, icd-1, dlst-1, T08G3.6,
irld-66, C50E3.9, F01F1.15, gly-9, F52F12.9, moc-1, gpx-6, nhr-100, F49H12.4, F07B10.7, Y113G7A.22, pifk-1A, sox-2, pgl-3, C08F11.3, B0393.9, unc-16, C02F5.2, T28B8.3, C23G10.1, srv-26, T11F8.2, pals-2, ztf-6, clec-166,
srg-66, C14A6.13, pyk-1, srx-88, Y38E10A.20, fdx-2, dmsr-9, fipr-25, srg-50, best-3, C05C12.5, nhr-134, srh-193, srd-44, sms-5, nhr-89
